# muscle cell of abdominal 3 lateral transverse muscle 3

Organism: Drosophila melanogaster
Source: FlyBase phenotype annotations (phenotypic class, or the anatomical structure affected)

Any muscle cell (FBbt:00005074) that is part of some abdominal 3 lateral transverse muscle 3 (FBbt:00058581).

Genes whose perturbation gives this phenotype (5):
- ap (apterous): ap<hs.PB> PMID:1524829; ap<P44> PMID:1524829
- Dr (Drop): Dr<Δ68> PMID:9486795
- drl (derailed): drl<R343> PMID:8787750; drl<R300> PMID:8787750
- insc (inscuteable): insc<8> PMID:9428422; insc<P8> PMID:7615665
- pon (partner of numb): pon<P65> PMID:9790529

Identifier: FBbt:00000768
Synonyms: A3 LT3 cell
Parent terms: is a muscle cell of A1-7 lateral transverse muscle 3; is a abdominal 3 lateral transverse muscle cell; part of abdominal 3 lateral transverse muscle 3
